MELANOMA VACCINE
Homo sapiens, DGIdb

Targets (4):
- CSF2 (colony stimulating factor 2): NCI
- MLANA (melan-A): NCI, TTD
- PMEL (premelanosome protein): TTD
- TYR (tyrosinase): TTD
